Organism: Homo sapiens
Source: ChEA3 tissue library, upper GI
Content: genes co-expressed with the factor in samples of this tissue

Co-expressed genes (300):
NWD1, DNAH6, RP11-341D18.2, MYH7B, GLB1L3, ZNF44, RP11-147L13.7, GBP4, ZNF621, RPS7P14, TLCD2, NANOS1, VWA3B, SPEF2, DCDC1, OR4A14P, ALMS1P1, CFAP263, DNAH12, CFAP43, TMEM120B, SPAG16, DDHD1, ENTPD2, CEP290,
BCAS4, NHLRC4, RP11-483G21.3, CFAP53, CEP152, KIAA2012, TFPI, FABP7, BEND2, CFAP251, UBE2Q2P6, MNS1, INTU, SNRPCP9, TRPC6, CCDC157, CFAP92, CCDC146, ANKRD36, AL356289.1, ADAMTSL3, CFAP36, RCL1, ANKRD36BP2, DMRTA1,
BLK, ZNF66, FHAD1, LINC00933, CFC1B, TTC29, AADACL2, CFAP73, CCDC148, TAF8, FRK, TSEN2, STK33, BPHL, RSPH4A, AK7, DDX55P1, ZGRF1, CCDC39, SUCO, CCDC191, CFAP299, VNN1, SPAG17, DRD1,
DNAH3, OVCH2, ZNF273, TRMT9B, WDR49, TYR, AURKAP1, ZNF485, CFAP57, BAGE2, TTC16, DNAAF11, SLC11A1, PUS1, MEFV, TSNAXIP1, LDHAL6CP, IQCF3, RP11-339B21.8, HMGB1P3, SIGLEC11, FBXL14, C16orf46, USP9YP4, ANKRD26,
DNAI3, FTO, ARL11, CSPP1, RIBC2, NACAP5, XKR9, ZNF774, GS1-124K5.2, ZNF471, SFT2D2, TTL, RP11-674I16.2, AC098614.1, TMEM45A, CLXN, C1orf141, RP11-894J14.5, TBC1D8B, SLC43A2, DNAAF4, GPR88, CFAP54, PDZD7, PMS2P6,
GDF5-AS1, ACOT11, DYNC2I1, KIF27, NUGGC, CFAP221, NPHP1, FSIP2, SLC7A2, IGSF10, CAPS, TRIM37, KYNU, AC005534.6, ZNF611, NUDT9, DNAAF10, SLC25A27, ZNF554, ATP6V1D, LRGUK, WTIP, RP11-1072C15.1, RP11-123M21.2, CFAP184,
CD38, ERBB4, CDHR3, CFAP45, RTL1, AKAP8L, C2orf15, RP11-747H12.5, RP11-680H20.1, SEMA4C, CIB1, IFT38, GDE1, DNAH11, PDE4DIP, GCC2, MORC4, FAM217A, NOPCHAP1, FAM241A, VWA3A, GGT8P, GCM1, GNGT2, TCL1A,
CIBAR2, NBPF25P, ZNF490, TOGARAM2, NEK5, FAM228B, CNN2P9, RP11-286N22.8, HYDIN, B4GALNT2, MTMR14, ABCC9, NF1, CDC20P1, WDTC1, EIF2AK1, APELA, PATE2, ORC4, MAGEE2, RP11-339B9.1, CDON, ATP2C2, MIPOL1, AP002962.1,
KCNJ10, LIPJ, LILRA4, RPL12P16, CCDC180, GSTA9P, ATP13A5, EFHC1, METRN, PINLYP, AC005154.7, RP11-10O17.1, CDKL5, KPNA5, RAD17, RNLS, ZC3H11D, HLA-DQB2, YPEL1, SAPCD1, SMAD2, CRACR2A, ZNF534, ZNF445, MT1JP,
CLN5, ARHGEF9, METTL24, EPPIN, RNF4, RP11-529K1.3, ACSM4, SDR16C6P, PLEKHG7, ZNF451, RANBP2, FBXO36, RP11-972K6.1, MTMR12, FAM81B, CCDC181, CREG2, MEIG1, TNFRSF9, TRIM2, KIF6, SHISA9, ZNF844, RP11-1217F2.9, CCDC88B,
UBXN10, DRC3, CCDC162P, LYRM7, SLC44A5, AMY1A, RP11-760D2.13, RAB43P1, CHCHD6, AC090094.1, TVP23C, ST8SIA5, RP11-193E15.4, YME1L1P1, FKBP4P6, HELB, AC007283.4, RP5-1119A7.11, RPL7P6, SUGT1, RP5-972B16.2, BDH2P1, GPR137C, RP11-261C10.8, NME7,
BLOC1S6, TM9SF1, CFLAR, DYNLL1P3, TPRXL, AP000654.5, ZC3H12B, SNHG33, AKR1B15, ELP3, NEDD4, ZSCAN30, APOC1P1, KCNB1, IGHV3-13, EXOSC6, AC025335.1, LRRC37B, DNAJC19P9, TLK2P1, SLC9A4, RPGR, AK9, IFT172, STXBP4

Transcription factor: ZNF736 (zinc finger protein 736)
